Organism: Homo sapiens
Source: ChEA3 tissue library, adipose
Content: genes co-expressed with the factor in samples of this tissue

Co-expressed genes (300):
METTL14, SLU7, CEP57, ZNF441, UFL1, FHIP2A, ZNF136, SEPSECS, ZNF25, RNF170, ATP6V1C1, ZNF24, BNIP2, ETAA1, CEP120, DDX59, ZNF84, USPL1, SENP6, FBXO3, TTF1, ANKRD49, RAB33B, ZNF354C, MFSD8,
STAM2, ERCC5, MYNN, ZBTB1, ZBTB33, THUMPD1, RMP64, ZNF615, FBXL3, THAP12, TMEM167B, AGTPBP1, ZNF12, TAF9B, ZNF33A, OXR1, ZNF181, ATF2, ODR4, RNF146, RYK, ZMYM6, TTC32, PCMTD1, ZNF230,
VEZT, ZNF501, TDP2, CGGBP1, GPBP1, ACBD5, ZBTB14, HBP1, PGGT1B, KRR1, URI1, PLEKHF2, TBC1D15, ZDHHC17, SNRNP48, LAMTOR3, SREK1IP1, HCFC2, TTC33, TRMT13, TENT2, GABPA, FYTTD1, CCNT2, NR2C1,
NUP54, CPNE3, ZFAND1, ATG14, CBR4, DNAJB14, TSNAX, PKN2, CCDC174, DDX1, ANGEL2, ZMYM5, CCDC39, PEX1, DHX40, ZNF224, IQCB1, BRCC3, FPGT, TBC1D23, LIG4, CRBN, PUS10, C11orf58, NKAPD1,
FAR1, CEP44, CASD1, BCLAF1, CD2AP, OTUD6B, UPF3B, KATNBL1, SACM1L, DCUN1D4, CEBPG, ZBTB44, KRIT1, PELI2, SH3YL1, CCDC186, SKAP2, TMEM168, SERINC1, LRRC40, G2E3, MBTD1, NUDT12, PJA2, ZRANB2,
FAM149B1, SLK, SMC3, PPP2R5C, EMC2, SLC25A40, APPBP2, RBM26, EEF1AKMT2, POLR3F, VPS4B, WBP4, ZDHHC6, ZDHHC21, ARL5A, MYSM1, CEP162, USP12, GALC, AC006978.6, MIS18BP1, SCFD1, PRPF40A, CDV3, ANKRA2,
RPP30, CMTR2, RFC1, SLC25A36, ELMOD2, YTHDC2, LRRCC1, ZBTB6, ANAPC4, RABL3, RB1CC1, ARL14EP, ZNF770, PPWD1, SF3B1, ZNF75D, MAPK8, CAPZA2, ACTR6, RMDN1, RPL22, ZNF197, AFTPH, FAM8A1, RBAK,
YIPF6, APPL1, KTN1, KCTD3, RNASEL, ZNF326, XPA, MRFAP1L1, FBXO4, SAMD8, FAM204A, CCDC50, CREBL2, USP47, RPL7, SHLD2, PSMC6, ARHGAP19, CMPK1, CHIC1, PIGC, CXorf38, MAP3K2, TAPT1, UBA5,
GGNBP2, RNF13, ZC3H11A, CUL5, MED7, ZNF700, RIOK3, TUBE1, ZNF449, ERMARD, DPP8, IKZF5, CILK1, ZNF107, PSEN1, ARHGAP12, MIS12, ST13, CHURC1, CWC22, ARB2A, LRRIQ3, POLR2M, EIF2A, TRAPPC6B,
EFCAB7, TARBP1, ZMYND11, OARD1, HMGN4, CFAP44, ALG10B, CEPT1, LSM8, CD46, CCDC25, TSN, ANKIB1, SCP2, YTHDC1, ITCH, RNMT, SERINC3, RELCH, UBXN4, NUP42, STX7, KCTD18, ZNF680, SMAD5,
ABCA11P, SMARCE1, ZNF195, PCMTD2, FBXO38, ZNF304, CLEC2B, ZNF41, UACA, HECA, RNF19A, HSF2, SEPTIN2, KLF3, ASB7, POLI, MTNAP1, FRA10AC1, PNRC2, BLZF1, TLCD4-RWDD3, OPTN, SENP7, PDIK1L, ZNF540,
TIA1, ZNF92, FCHO2, EXOC5, BBS10, PRP4K, TRMT5, METTL18, CRYZL1, DZIP3, GTPBP10, SNX5, OSER1, ZBED5, C2orf69, RPS6KB1, CUL4A, EAPP, SNX14, ABRAXAS2, ELOCP19, SLC10A7, TBK1, DENND1B, SH3GLB1

Transcription factor: ZNF350 (zinc finger protein 350)
